Transcription factor: ZNF394 (zinc finger protein 394)
Species: Homo sapiens
Database: ChEA3, Enrichr query co-occurrence library
Content: the 300 genes that most often appear with the factor in gene lists submitted for enrichment analysis

Co-occurring genes (299):
NCOA3, DDIT4, ITM2C, EGR1, BHLHE40, TXNIP, PPP1R15A, FOS, JUN, BTG1, HNRNPU, ZFP36, CTDSP2, TSC22D3, NFKBIA, KLF6, DUSP12, CDKN1A, JUNB, COLEC11, BTG2, TRAF3, RGS2, SLC38A1, DDIT3,
PRNP, SGK1, PXDN, PDPK1, CSRNP1, GABARAPL1, DDR2, JUND, HOOK2, IER3, EPRS1, FKBP14, HSPB1, OSER1, SRCAP, MRPS12, GDF15, ZMAT3, HECA, YPEL5, MXD1, MAFF, GADD45B, FEM1C, PNRC1,
IRS2, LRIG1, MAGT1, H1-2, SLC7A5, AURKB, CREBRF, DDOST, LRRFIP1, KLHL24, UBC, MRPS7, MYLIP, TNFAIP3, CREB1, ARID5B, RHOB, YRDC, IRF1, ID3, SLC2A3, ID2, EID2B, SQSTM1, ATF3,
PKN1, LGALS1, ETS2, HBP1, ZFP36L1, CD55, HSPA8, BCL6, N4BP2, MCL1, PPM1K, MCM2, MKNK2, TRIB1, CEBPB, H3-3B, HOOK1, MYC, CIRBP, MXD4, HSD17B7P2, TFRC, ZFP36L2, BLZF1, CITED2,
MAP3K1, ZNF14, FTH1, THBS1, GADD45A, ARRDC3, ID1, HSP90AA1, PDCD4, MAP1LC3B, HSPH1, ATF4, CSTB, ERAP2, POLR1B, PIK3IP1, ADM, NDRG1, AHR, EFNA2, SOCS3, SERPINB8, DUSP6, NFKBIZ, PFKFB3,
KLF4, DDX51, TMEM17, PGAP3, SLC2A1, SBDS, MT2A, NR4A2, PIGU, XRCC2, EIF1, DUSP19, IL18, CEP19, NFIL3, COA8, MTCH1, ZNF652, KLF2, HYAL1, PMAIP1, BIRC3, LONP1, AHNAK, SUN2,
PLPPR3, NAMPT, ULK1, YPEL3, EIF4A2, DNAJB1, CYTH1, ATP1B1, ERRFI1, HERPUD1, B2M, OGT, KLF9, KDM6B, MRTFA, SOX4, DUSP5, FRAT2, ABCA1, NAPSA, IFIT3, DUSP2, SEMA3E, MAT2A, MBD4,
SLC38A2, DNPEP, PRKCSH, POLR1G, SERTAD1, IER2, PABPC1, CFLAR, CCNG2, XTBD1, TOB1, LY6E, ZFAND5, STAT1, CEBPD, SLC3A2, TIPARP, SOD2, BCL3, PTP4A1, INSIG1, DEDD2, HMOX1, GNPDA1, XBP1P1,
H1-0, HHAT, ENO1, PHLDA1, DNAJB9, BRD2, ZKSCAN1, CXCR4, MELTF, ACTB, LPP, PDE4B, NOP53, HSPA1A, MTHFD2, LPIN1, HSPA5, MAFB, DPYSL2, FANCA, VPS37B, NEURL1, GBP2, DLEC1, IFRD1,
PIK3R1, FLNB, ZBTB20, ISG20, PPA2, NFAT5, HMGB2, TENT5A, FOXO3, HYPK, RPS9, GADD45G, FOSL2, ARL16, DAPP1, STOM, SLC25A51, DHRS3, KDM3A, CHRNA5, SOCS2, MRPL41, ZFAND2A, RELB, SARAF,
MARCKSL1, DDX21, PNPT1, SMIM29, HSP90AB1, ATOSA, ANXA2, WSB1, HIF1A, CD44, KLHL21, FOSB, RBM5, KLF10, CD74, IER5, MBNL1, TENT5C, CRCP, CDKN1B, LDHA, ACSL1, EEF2, VMP1, TSC22D1,
HSPA1B, PRXL2A, GLUL, OCIAD1, HOOK3, SESN1, SIRT1, TUBA1A, DHX15, PKM, SNRK, DNAJC28, USP49, SLC25A21, RERE, CD81, PLK2, NR1D2, NR1D1, TUBB2A, FKBP5, OGA, WDR74, NR3C1
